Relations of Homo sapiens MYH1 in MSigDB transcription factor motif sets, through Pathway Commons

MYH1 has its expression controlled by ALX1; CEBPA; NF1; POU2F1; TP53; TRAF4; VSX1.